Epidermolysis Bullosa Simplex 7, with Nephropathy and Deafness
Homo sapiens, Rat Genome Database disease ontology annotations

Identifier: DOID:9004850
Synonyms: CD151-RELATED CONDITION; EBS7; nephropathy with pretibial epidermolysis bullosa and deafness
Parent terms: is a sensorineural hearing loss; is a epidermolysis bullosa simplex; is a kidney disease
Evidence codes: EXP inferred from experiment; IAGP association of genotype and phenotype

Genes annotated directly (1):
- CD151 (CD151 molecule (Raph blood group)): EXP from CTD; IAGP from ClinVar; IAGP from OMIM; 3 more
